microRNA set: PPCS
Species: Homo sapiens
Database: miEAA, miRTarBase mature

microRNAs (5):
hsa-miR-186-5p, hsa-miR-32-5p, hsa-miR-375-3p, hsa-miR-92a-3p, hsa-miR-92b-3p
